# mirna binding

Organism: Homo sapiens
Source: Harmonizome dataset GO Molecular Function Annotations 2015
Set type: molecular function

Interacting selectively and non-covalently with a microRNA, a 21-23 nucleotide RNA that is processed from a stem-loop RNA precursor (pre-miRNA) that is encoded within plant and animal genomes. (Gene Ontology, GO_0035198)

Genes (14):
AGO1, AGO2, AGO3, AGO4, DICER1, DND1, LIN28A, MEF2C, PNPT1, POU5F1, RBM4, SOX2, TARBP2, TRIM71

Link: http://amigo.geneontology.org/amigo/term/GO:0035198
